# GOMF_UDP_GLUCOSYLTRANSFERASE_ACTIVITY

Organism: Mus musculus
Source: MSigDB 2026.2.Mm, GO molecular function

UDP-glucosyltransferase activity

Members (15):
Alg5, B3glct, Epm2a, Gyg1, Gys1, Gys2, Poglut1, Poglut2, Poglut3, Ugcg, Uggt1, Uggt2, Ugt3a1, Ugt3a2, Ugt8a

Exact source: GO:0035251
